Organism: Homo sapiens
Source: miEAA, miRTarBase mature

microRNAs (3):
hsa-miR-25-3p, hsa-miR-3177-3p, hsa-let-7b-5p

microRNA set: DDX49
